Organism: Danio rerio
Source: FishEnrichr library GO Biological Process GeneRIF Predicted zscore
Set type: genes predicted for the term from their co-expression with genes already linked to it

Genes (79):
cldnb, rnf213a, myo1cb, wt1a, runx3, adgrg1, lrp5, cd2ap, nod2, crispld2, fosab, gadd45ab, il6st, ccr7, klf9, ccdc80, stat3, slc20a1b, cavin1b, vclb, erbb3a, cisha, vegfaa, egr1, flna,
mmp14b, jag1b, pdgfrb, igf2b, cxcl18b, gadd45ba, pkz, macf1a, ar, mmp2, acvrl1, creb3l2, gna12a, lrrk2, il4r.1, bag3, klf6a, myo1ea, erbb2, csrnp1a, grna, traf6, spry4, hspg2, piezo1,
fn1b, ptgs2a, il7r, rbp4, egfra, trpv1, mmp14a, trpv4, stat6, tgfb3, mical2a, ahr2, tnfrsf1a, kank3, optn, tgfb1a, jdp2b, irf8, ddit3, klf4, tfpi2, aqp3a, zap70, cav1, fosl2,
eng, dusp6, gab2, ltbp3

Gene list: negative regulation of dephosphorylation (GO:0035305)
